ZNF773 human tf ARCHS4 coexpression
Homo sapiens, Enrichr library ARCHS4 TFs Coexp

Set type: genes whose expression correlates most with the named gene across public RNA-seq samples
Resource: http://amp.pharm.mssm.edu/archs4

Genes (299):
CEP43, TRAPPC3L, AP006285.1, FBXO48, WDPCP, CLN5, RP5-1000K24.2, FBXO15, HINFP, HTN3, ZNF780A, GYG2P1, TTC7B, PCDHA4, SLC25A45, KLRD1, TMEM192, ZNF347, MAS1, ASB4, LINC02898, CCDC38, KCNG4, TPTE2P2, MTRFR,
PCDHGB8P, EFCAB11, ZNF333, FBXL20, FAAP24, TPH2, B4GALNT2, C4orf36, ZNF674, WHAMMP3, PDCD6IPP2, SLFN12L, QPCTL, AP003068.18, FGF13, FAM111B, MORN3, ZNF471, STK33, SHISA9, GJA9, HTRA4, ZNF99, SPATA17, AC008072.1,
MIPOL1, RP11-484L7.2, TMC2, GRAMD4P3, PGBD4, CCDC122, ZNF611, ZNF382, GSTO2, ZNF419, NEDD4, ANKAR, RPL17P50, AL023806.1, CSTPP1, GALR1, ALG11, REDIC1, NIM1K, RILPL1, NXNL2, HYKK, HELB, CCDC144A, OLA1P3,
KCTD19, CA5A, CFAP69, RP11-386I23.1, RP11-526A4.1, TMEM213, XRCC2, DMBT1L1, EFCAB12, RP5-1063M23.3, TEX9, FBXL2, LRRC74B, ZNF101, ATXN3, CAPS2, LLPH, LETM2, MYLK3, SLC22A25, POTEC, RP11-749H20.3, EPPIN, FAM47E, SLC35D4,
RP11-74M13.4, AP006285.2, DNM1P51, RP11-551L14.4, CMSS1, SFXN2, SIRAL2, ASB18, EFCAB6, ZNF426, ZNF37A, ASB3, RPAP2, TIGD1, CRX, ZNF793, Z97634.3, FOXL2NB, ODF2L, CFL1P1, CTD-2026D20.3, TEX35, POLR3E, ANKRD20A19P, SZT2,
HNRNPA1P54, CFAP97D1, KB-1980E6.2, TCEANC2, MITD1, CHST12, RAD54L2, ZNF844, USHBP1, HTN1, RP11-73B2.6, ZNF506, KCNE4, INO80C, AMD1P4, KIAA2012, NUGGC, RP11-455G16.1, KIAA1328, ZNF670-ZNF695, F2RL3, TRIM73, NDUFA9, ADAM32, TMEM116,
PABIR3, GLB1L3, FAM221A, AC156455.2, ERVW-1, PATE4, ZNF224, INTU, ANKRD36BP2, SUOX, SGK3, SLC14A2, ZNF527, ZNF814, FAM228B, TTC34, TMEM182, MIDEAS, CFAP92, AP002962.1, REXO1L1P, EPB41L4A, CYB5R4, ZNF669, ADAMTSL3,
CA5B, CYP46A1, RO60, SPATA6L, EFCAB3, GTF2IP7, NPFFR1, TMEM212, UTS2B, WTIP, PARP15, FSIP2, KCNB1, RP11-10O17.1, ZSCAN30, AC016712.1, ATP9B, NOS1, RP1-76C18.1, CTD-2554C21.2, ZNF26, FAM241A, CCDC30, DELEC1, AP5S1,
PRR19, MOGAT3, ZBTB8A, RRP8, KYNU, CTC-281F24.3, C12orf60, ZDHHC15, RP11-536C10.3, DYNAP, APOL4, AC073065.3, ADAM29, GPR137C, PPP5D1P, ASPA, TLL2, ZNF562, ZNF470, NPAP1, ZNF835, C2orf81, CECR7, TMEM68, ZNF774,
HCAR1, ZBTB8B, CCDC90B, KCNJ5, AC008132.13, RP11-111M22.2, IGFL4, P2RX5-TAX1BP3, TCAF2, RP11-169L17.3, OR11A1, ABCA9, TOGARAM2, PRDM7, CYB5R5, RP11-307A17.2, DZANK1, KIF6, ZNF519, ASTN2, OR7D2, RP11-231P20.2, NOPCHAP1, KCNV1, FGGY,
SSTR2, RP11-153M7.3, FRK, ARHGAP28, ZNF665, AC110926.4, ZNF891, LHFPL5, CAMKMT, MED28, SRD5A1, ZNF841, CTD-2522E6.4, HLA-L, KIR3DX1, TSLIG3C, RP11-229P13.2, CRYBB2P1, SHC4, FER1L5, GNRHR2, ATP10B, AP4S1, FTO, PKD1L2,
CTD-2311M21.2, MYCBPAP, HSD17B2, MCF2L2, PUS10, C12orf76, SPTLC3, RP11-617J18.1, C2orf92, CCDC169, PLA2G4C, ZNF829, ACOT11, C1orf167, ZNF717, ZNF713, STPG1, GADL1, CCDC125, AKR1B15, ZNF37BP, ZC3H11D, LDHAL6CP, GABPB2
